GO term: positive regulation of lactation
Species: Bos taurus
Database: Gene Ontology annotations
Description: Any process that activates or increases the frequency, rate or extent of lactation.
Identifier: GO:1903489
Synonyms: up regulation of lactation; up-regulation of lactation; upregulation of lactation
Parent terms: is a positive regulation of secretion; is a positive regulation of developmental process; is a positive regulation of multicellular organismal process; is a regulation of lactation
Regulates: positively regulates lactation
Aspect: biological process
Evidence codes: IBA biological aspect of ancestor; IDA direct assay; IMP mutant phenotype; ISS sequence or structural similarity

Genes annotated directly (5):
- GH1 (growth hormone 1): involved in, IMP PMID:2143511; IDA PMID:2185644; IDA (happens during lactation) PMID:21862090
- GHRH (growth hormone releasing hormone): involved in, IMP PMID:19098253
- INS (insulin): involved in, IDA PMID:10659969; IDA PMID:12018418
- PRL (prolactin): involved in, IMP PMID:23164222; IBA
- XBP1 (X-box binding protein 1): involved in, ISS

Genes annotated directly: involved in, IBA (5):
- CSH2 (chorionic somatomammotropin hormone 2)
- PRP1 (prolactin-related protein 1)
- PRP2 (prolactin-related protein 2)
- PRP3 (prolactin-related protein 3)
- PRP4 (prolactin-related protein 13)
